# normal protein localization

Organism: Schizosaccharomyces pombe
Source: PomBase single-locus phenotype annotations
Further genes annotated only to more specific terms: 540

A cell phenotype in which the localization of a protein in a cell is normal (i.e. indistinguishable from wild type).

Genes whose perturbation gives this phenotype (27):
- bch1 (ChAPs family protein): bch1delta (deletion, microscopy) PMID:39540318
- bqt4 (integral nuclear inner membrane protein Bqt4): bqt4delta (deletion, microscopy) PMID:36799444
- cfr1 (CHS5-like protein Cfr1): cfr1delta (deletion, microscopy) PMID:39540318
- cgs1 (cAMP-dependent protein kinase regulatory subunit Cgs1): cgs1delta (deletion, microscopy) PMID:30973898
- dam1 (DASH complex subunit Dam1): dam1-S143A (amino_acid_mutation, Not assayed or wild type, microscopy) PMID:22375062
- dis1 (TOG/XMAP215 microtubule plus end tracking polymerase Dis1): dis1-203 (partial_amino_acid_deletion, Not assayed or wild type, microscopy) PMID:11683390
- dma1 (mitotic spindle checkpoint ubiquitin ligase Dma1): dma1-6A (amino_acid_mutation, Not assayed or wild type, microscopy) PMID:34674264
- dri1 (RNA-binding protein involved in heterochromatin assembly Dri1): dri1delta (deletion, microscopy) PMID:33946513
- efr3 (protein efr3): efr3delta (deletion, microscopy) PMID:28784611
- ent3 (ENTH/VHS domain-containing protein Ent3): ent3delta (deletion, microscopy) PMID:31341193
- gtb1 (gamma-tubulin): gtb1-93 (amino_acid_mutation, Not assayed or wild type, cell growth assay) PMID:10749926
- klp5 (kinesin-8 family plus-end directed microtubule motor Klp5): klp5delta (deletion, microscopy) PMID:11739790
- klp6 (kinesin-8 family plus-end directed microtubule motor Klp6): klp6delta (deletion, microscopy) PMID:11739790
- lem2 (LEM domain nuclear inner membrane protein Heh1/Lem2): lem2+ (wild_type, Overexpression, microscopy) PMID:31015410; lem2delta (deletion, microscopy) PMID:36799444
- myo1 (myosin I myo1): myo1-IQ1-AA (amino_acid_mutation, Not assayed or wild type, microscopy) PMID:21693583
- orb6 (serine/threonine protein kinase Orb6): orb6-as2 (amino_acid_mutation, microscopy) PMID:19646873
- pka1 (cAMP-dependent protein kinase catalytic subunit Pka1): pka1delta (deletion, microscopy) PMID:38598031; pka1delta (deletion, microscopy) PMID:30973898
- ppc89 (protein Ppc89): ppc89-DUB (fusion_or_chimera, Not assayed or wild type, Western blot assay) PMID:29975113
- ryh1 (Rab family GTPase Ryh1): ryh1delta (deletion, microscopy) PMID:21035342
- sbg1 (actinomyosin ring linker protein Sbg1): sbg1delta (deletion, microscopy) PMID:27898700
- scd1 (RhoGEF Scd1): scd1delta (deletion, microscopy) PMID:21849474
- smi1 (beta-glucan synthase adaptor protein Smi1): smi1+ (wild_type, Knockdown, microscopy) PMID:34910579; smi1-1 (amino_acid_mutation, Not assayed or wild type, microscopy) PMID:34910579
- sty1 (mitogen-activated protein kinase Sty1): sty1delta (deletion, Epitope-tagged protein immunolocalization experiment data) PMID:31477575
- tcb1 (tricalbin, C2 domain protein (phospholipid binding) ER-plasma membrane tethering protein Tcb1): tcb1-ww (amino_acid_mutation, Not assayed or wild type, Other) PMID:40629316
- tcb3 (tricalbin): tcb3-www (amino_acid_mutation, Not assayed or wild type, Other) PMID:40629316
- wis1 (mitogen-activated protein kinase kinase Wis1): wis1-LA (amino_acid_mutation, Not assayed or wild type, microscopy) PMID:12181336
- wsc1 (transmembrane receptor Wsc1): wsc1delta (deletion, cell growth assay) PMID:23907979

Identifier: FYPO:0003627
Synonyms: normal cellular protein localisation; normal cellular protein localization; normal protein localisation
Parent terms: is a normal cellular process; is a protein localization phenotype
Child terms with annotated genes: normal protein localization during vegetative growth (516); normal protein localization to spindle pole body (53); normal protein localization to shmoo tip (6); normal protein localization during meiotic cell cycle (43); normal protein localization to cytoskeleton (11); normal protein localization to cell-cell contact point during mating (2); normal protein localization to kinetochore (46); normal protein localization to nuclear envelope (5); normal protein transport (2); normal protein localization to chromatin (103); normal protein localization to vacuole during nitrogen starvation (2); normal protein localization to cell tip during nitrogen starvation (2); normal protein localization to nucleus (91); normal protein localization to lateral cell cortex during glucose starvation (4); normal protein localization to centromere (53); normal protein localization to spindle (10); normal protein localization to site of mechanical stress (23); normal protein localization to autophagic structure (1)
